nucleotide biosynthetic process
Homo sapiens, Harmonizome dataset GO Biological Process Annotations 2025

The chemical reactions and pathways resulting in the formation of nucleotides, any nucleoside that is esterified with (ortho)phosphate or an oligophosphate at any hydroxyl group on the glycose moiety; may be mono-, di- or triphosphate; this definition includes cyclic-nucleotides (nucleoside cyclic phosphates). (Gene Ontology, GO_0009165)

Link: http://amigo.geneontology.org/amigo/term/GO:0009165
Set type: biological process
Association: gene-biological process associations from curated gene annotations
Measurement: association by literature curation

Genes (19):
- ADSL (adenylosuccinate lyase)
- COASY (Coenzyme A synthase)
- GART (phosphoribosylglycinamide formyltransferase, phosphoribosylglycinamide synthetase, phosphoribosylaminoimidazole synthetase)
- HPRT1 (hypoxanthine phosphoribosyltransferase 1)
- MTHFD1 (methylenetetrahydrofolate dehydrogenase, cyclohydrolase and formyltetrahydrofolate synthetase 1)
- NMNAT1 (nicotinamide nucleotide adenylyltransferase 1)
- NMNAT2 (nicotinamide nucleotide adenylyltransferase 2)
- NMNAT3 (nicotinamide nucleotide adenylyltransferase 3)
- PCDHB16 (protocadherin beta 16)
- PFAS (phosphoribosylformylglycinamidine synthase)
- PPY (pancreatic polypeptide)
- PRPS1L1 (phosphoribosyl pyrophosphate synthetase 1 like 1)
- PRPS2 (phosphoribosyl pyrophosphate synthetase 2)
- PRPSAP1 (phosphoribosyl pyrophosphate synthetase associated protein 1)
- PRPSAP2 (phosphoribosyl pyrophosphate synthetase associated protein 2)
- RRM1 (ribonucleotide reductase catalytic subunit M1)
- RRM2 (ribonucleotide reductase regulatory subunit M2)
- RRM2B (ribonucleotide reductase regulatory TP53 inducible subunit M2B)
- SLC4A7 (solute carrier family 4 member 7)
